Gene list: ventral spinal cord interneuron differentiation
Species: Homo sapiens
Database: Harmonizome dataset GO Biological Process Annotations
Description: The process in which neuroepithelial cells in the neural tube acquire specialized structural and/or functional features of ventral spinal cord interneurons. Ventral spinal cord interneurons are cells located in the ventral portion of the spinal cord that transmit signals between sensory and motor neurons and are required for reflexive responses. Differentiation includes the processes involved in commitment of a cell to a specific fate. (Gene Ontology, GO_0021514)
Link: http://amigo.geneontology.org/amigo/term/GO:0021514
Set type: biological process
Association: gene-biological process associations from curated gene annotations
Measurement: association by literature curation

Genes (2):
GATA2 LMO4
